Organism: Homo sapiens
Source: Human Phenotype Ontology gene annotations

Genes with this phenotype in their diseases (1):
- RPS6KA3 (ribosomal protein S6 kinase A3): Coffin-Lowry syndrome (OMIM:303600, 1/1)

Phenotype: Thick nasal septum
Abnormally increased thickness of the nasal septum.
Identifier: HP:0009746
Synonyms: Broad nasal septum; Broad septum of nose; Thick septum of nose; Wide nasal septum; Wide septum of nose
Parent terms: is a Abnormal nasal septum morphology
